asparagine transport
Canis lupus familiaris, Gene Ontology annotations

The directed movement of asparagine, alpha-aminosuccinamic acid, into, out of or within a cell, or between cells, by means of some agent such as a transporter or pore.

Identifier: GO:0006867
Parent terms: is a neutral amino acid transport; is a carboxylic acid transport; is a nitrogen compound transport
Aspect: biological process
Evidence codes: IBA biological aspect of ancestor; IEA electronic annotation

Genes annotated directly (3):
- SLC38A3 (solute carrier family 38 member 3): involved in, IBA; IEA
- SLC38A7 (solute carrier family 38 member 7): involved in, IEA
- SLC38A9 (solute carrier family 38 member 9): involved in, IEA
